Plasmodium Hexose transporter 1 (Malaria ht1)
Therapeutic Target Database, literature-reported target

Gene: Malaria ht1
Synonyms: ht1; Putative sugar transporter; Hexose transporter
Function: High-affinity glucose transporter.

Drugs by highest clinical status
Investigative: Glucose analogue (binder)
